microRNA set: ZNF274
Species: Homo sapiens
Database: miEAA, NPInter mature

microRNAs (27):
hsa-miR-513b-5p hsa-miR-211-5p hsa-miR-32-3p hsa-miR-181c-3p hsa-miR-181b-5p hsa-miR-1299 hsa-miR-761 hsa-miR-1914-3p hsa-miR-518c-3p hsa-miR-890 hsa-miR-1910-5p hsa-miR-4291 hsa-miR-23a-3p hsa-miR-181d-5p hsa-miR-204-5p hsa-miR-505-3p hsa-miR-422a hsa-miR-555 hsa-miR-23b-3p hsa-miR-4309 hsa-miR-1207-3p hsa-miR-4262 hsa-miR-181a-3p hsa-miR-873-5p hsa-miR-892b
hsa-miR-214-3p hsa-miR-130a-3p
